PMC3084093__F4
Homo sapiens, Harmonizome dataset PFOCR Pathway Figure Associations 2023

Proteins encoding the CAF and tumor stroma-associated genes from seven different epithelial tumors share common involvement in the MAPK signaling pathway and focal adhesion (Pathway Figure Optical Character Recognition, )

Study: PMC3084093
Link: https://pfocr.wikipathways.org/figures/PMC3084093__F4.html
Set type: pathway

Genes (14):
ACTB, TGFBR1, ITGA4, TRAF2, VWF, CTNNB1, PRKACA, ERBB2, PDGFA, SHC1, EGFR, PIK3R1, TGFBR2, ITGB1
